Curated Gene Ontology annotations of one organism
Evidence codes: EXP inferred from experiment

hydrogenosome (cellular component, GO:0042566)
- SCSB (Succinate--CoA ligase [ADP-forming] subunit beta, hydrogenosomal): located in, EXP PMID:9003318

Organism: Neocallimastix frontalis
